# intramolecular oxidoreductase activity, transposing C=C bonds

Organism: Homo sapiens
Source: Gene Ontology annotations
Aspect: molecular function
Evidence codes: IEA electronic annotation; ISS sequence or structural similarity

Catalysis of an oxidation-reduction (redox) reaction in which the hydrogen donor and acceptor are the same molecule, one or more carbon-carbon double bonds in the molecule are rearranged, and no oxidized product appears.

Genes annotated directly (3):
- EBP (EBP cholestenol delta-isomerase): enables, IEA
- ECI1 (enoyl-CoA delta isomerase 1): enables, ISS
- EHHADH (enoyl-CoA hydratase and 3-hydroxyacyl CoA dehydrogenase): enables, ISS; IEA

Further genes annotated to more specific terms (13):
DCT DDT EBPL ECH1 ECHS1 ECI2 GSTA1 GSTA3 HSD3B1 HSD3B2 IDI1 IDI2 MIF

Identifier: GO:0016863
Synonyms: intramolecular isomerase activity, transposing C=C bonds
Parent terms: is a intramolecular oxidoreductase activity
Child terms with annotated genes: C-8 sterol isomerase activity (1); delta(3)-delta(2)-enoyl-CoA isomerase activity (4); dopachrome isomerase activity (3); isopentenyl-diphosphate delta-isomerase activity (2); steroid Delta-isomerase activity (5); cholestenol delta-isomerase activity (2); delta(3,5)-delta(2,4)-dienoyl-CoA isomerase activity (1)
